CNOT1
Homo sapiens, Enrichr library BioPlex 2017

Set type: proteins that physically interact with the named protein or belong to its complex
Resource: http://bioplex.hms.harvard.edu/

Genes (11):
- TEX13A (testis expressed 13A)
- NANOS2 (nanos C2HC-type zinc finger 2)
- GPBP1L1 (GC-rich promoter binding protein 1 like 1)
- TOB1 (transducer of ERBB2, 1)
- CNOT7 (CCR4-NOT transcription complex subunit 7)
- MMP7 (matrix metallopeptidase 7)
- GADD45B (growth arrest and DNA damage inducible beta)
- CNOT11 (CCR4-NOT transcription complex subunit 11)
- CAPZA2 (capping actin protein of muscle Z-line subunit alpha 2)
- RIBC1 (RIB43A domain with coiled-coils 1)
- IZUMO1 (izumo sperm-oocyte fusion 1)
